GO term: collagen binding involved in cell-matrix adhesion
Species: Xenopus tropicalis
Database: Gene Ontology annotations
Description: Any collagen binding that occurs as part of cell-matrix adhesion.
Identifier: GO:0098639
Parent terms: is a collagen binding; is a cell-matrix adhesion mediator activity
Aspect: molecular function
Evidence codes: IBA biological aspect of ancestor

Genes annotated directly (1):
- itgb1 (integrin subunit beta 1): enables, IBA
